GO term: regulation of synaptic transmission, glutamatergic
Species: Bos taurus
Database: Gene Ontology annotations
Description: Any process that modulates the frequency, rate or extent of glutamatergic synaptic transmission, the process of communication from a neuron to another neuron across a synapse using the neurotransmitter glutamate.
Identifier: GO:0051966
Parent terms: is a modulation of chemical synaptic transmission
Regulates: regulates synaptic transmission, glutamatergic
Child terms with annotated genes: negative regulation of synaptic transmission, glutamatergic (3); positive regulation of synaptic transmission, glutamatergic (9); regulation of glutamate secretion, neurotransmission (1)
Aspect: biological process
Evidence codes: IBA biological aspect of ancestor; IEA electronic annotation; ISS sequence or structural similarity

Genes annotated directly (3):
- FXR1 (FMR1 autosomal homolog 1): involved in, IEA; ISS
- HOMER1 (homer scaffold protein 1): involved in, ISS; IBA
- TPRG1L (tumor protein p63 regulated 1 like): involved in, ISS

Genes annotated directly: involved in, IBA (8):
- GRM2 (glutamate metabotropic receptor 2)
- GRM4 (glutamate metabotropic receptor 4)
- GRM5 (glutamate metabotropic receptor 5)
- GRM6 (glutamate metabotropic receptor 6)
- GRM8 (glutamate metabotropic receptor 8)
- HOMER3 (homer scaffold protein 3)
- OPHN1 (oligophrenin 1)
- VASP (vasodilator stimulated phosphoprotein)

Genes annotated directly: involved in, IEA (6):
- CDK5 (cyclin dependent kinase 5)
- CLN3 (CLN3 lysosomal/endosomal transmembrane protein, battenin)
- LRRK2 (leucine rich repeat kinase 2)
- MAPK8IP2 (mitogen-activated protein kinase 8 interacting protein 2)
- PLPPR4 (phospholipid phosphatase related 4)
- RNF167 (ring finger protein 167)

Further genes annotated to more specific terms (13):
- ATAD1 (ATPase family AAA domain containing 1)
- CACNG3 (calcium voltage-gated channel auxiliary subunit gamma 3)
- CACNG4 (calcium voltage-gated channel auxiliary subunit gamma 4)
- CACNG5 (calcium voltage-gated channel auxiliary subunit gamma 5)
- CACNG7 (calcium voltage-gated channel auxiliary subunit gamma 7)
- CACNG8 (calcium voltage-gated channel auxiliary subunit gamma 8)
- CCL2 (chemokine (C-C motif) ligand 2)
- DRD2 (dopamine receptor D2)
- DRD4 (dopamine receptor D4)
- NLGN2 (neuroligin 2)
- NPS (neuropeptide S)
- RELN (reelin)
- SLC38A2 (solute carrier family 38 member 2)
